# flat head

Organism: Rattus norvegicus
Source: Rat Genome Database, Mammalian Phenotype annotations

the appearance of a flattened surface outline or contour of a normally rounded head of an organism

Genes whose perturbation gives this phenotype (1):
- Cit (citron rho-interacting serine/threonine kinase): PMID:10219263

Identifier: MP:0012174
Synonyms: flattened head; head flattening
Parent terms: is a abnormal head shape
